POU3F1 (POU class 3 homeobox 1)
Homo sapiens, ChEA3 tissue library, colon

Content: genes co-expressed with the factor in samples of this tissue

Co-expressed genes (300):
COL9A3, IRAK1, TMEM278, APCDD1, KRT23, DNM1, NGFR, HOXC5, HOXB8, RBP1, WNT6, STRA6, EGR4, AGRN, KRT74, PRR20A, PRR20B, PRR20D, PRR20E, PRR20C, AC004967.7, PDAP1, SLC48A1, PASD1, CST9,
ADRA2C, PRR18, FOXL2, TBXT, GAD1, KRT71, EN2, BCL2L1, NSMF, MRGBP, ATIC, NAA10, GJC2, E2F1, C1GALT1C1L, JPH3, APEX2, TRNP1, SP5, PLAAT3, MCM7, ITGB5, ETV4, KRT5, FGF3,
SIGMAR1, GLI3, ARHGAP23, DUXAP2, RP11-989E6.13, NMNAT2, GALNT14, ETV5, FBL, MRPS36P5, BTBD16, FTSJ1, TOMM34, MSX1, UBA2, CRYGN, TNS4, SMCO2, U2AF2, RP11-216M21.4, LIMS4, CUEDC1, NANOS1, ASB4, BUD23,
NFE2L3, RP11-19J5.1, TOMM40, SLC4A2, EIF3H, MECP2, FGF18, FAM43B, CRABP2, KRT80, SPIN3, PSMA7, SCML1, EIF5A, TAF6, NELL2, EFNB1, CLPTM1L, POLD1, SCRN1, CDK4, MYEOV, SLC2A3, PIMREG, DBH,
PRMT1, GDF1, PLXNA1, ERF, BTG4, FPGS, CPNE1, ZBTB12, VSIG10L, PPME1, WDR54, POM121C, TSEN34, CD8B2, TNFRSF12A, AC087762.1, UBE2M, HOXC8, MAGEB6, FBXO41, ZDHHC9, PPIA, CCDC85B, NONO, GSX1,
VBP1, HPRT1, ONECUT2, KLF14, EMD, BRD9, CLEC3A, LOXL4, UBE2S, KIF4A, TIPARP, ERVMER34-1, ASXL1, TMEM163, HNRNPA0, CCDC3, H2AX, PTPA, RBBP7, UROC1, PRAG1, KCNC3, RAI1, LAGE3, UPK3B,
G6PD, FANCG, SNRPA1, RAD21, BMP7, FOXM1, UBA1, KLHDC7A, MRPL45, AC090018.1, EPHA2, RUVBL2, COLGALT2, COPG2, PPP1R14B, ATAD3A, ECEL1, PDRG1, AHCY, MOSPD1, AC112497.1, PRRC2B, TRIM29, CADM4, DHX33,
FOXQ1, SLC1A5, KCNJ5, SMARCA1, STK32C, LAS1L, L1CAM, RPL10, ENTR1, LAMA5, GANAB, YWHAQ, MEPCE, TGM2, SLC3A2, HMGN2, NAT14, MYBL2, DNAAF5, NAP1L4, C17orf100, PSMD13, CSE1L, GJA3, CALHM3,
NAT16, CDCA5, CENPO, LIMK1, WDR62, SCN5A, STIP1, TYMS, RP11-149F8.4, BCAP31, TAF9B, AC090945.1, FGF20, NGRN, BANF1, CCT7, ALK, RASGRF1, AL034550.1, AURKB, ZBED10P, AGBL5, QSOX2, CUL4B, ISM1,
ROPN1B, ABHD16B, SLC35B2, TPD52L2, SLC2A4RG, SLC41A3, PABIR2, PSMB7, MAPRE1, GNB2, PADI3, SSRP1, BCAN, UPF3B, TRIM28, PPFIBP1, SMS, FEN1, ABCD1, PHF19, RINT1, ZMYND19, CKS2, RASL10B, PRH1-PRR4,
CENPH, HOXC4, CTD-2521M24.13, PRPS1, RP11-305F5.2, KHDRBS1, MLF2, SMARCD1, FAM50A, SHMT2, H2BC11, CNPY1, POLR1D, POP7, RAD21L1, ABTB3, CHST11, IGSF9B, FJX1, PEX5, POM121, RP11-241I20.1, CSTF2, RP11-26H16.4, PTMS,
SLC25A24P2, PPM1G, KRT83, USP14, CBX3, KLRG2, HCFC1, PTBP1, GTF3A, SLC38A5, USP11, TNNC1, TPX2, SPINDOC, GTF3C4, SORD, RP11-757O6.6, MYH7B, CHST13, RP11-666A20.3, MAFG, NUDT1, NASP, B3GALT6, MRPL49
